DHRS11 (Homo sapiens): relations recorded in curated interaction databases

DHRS11 interacts with CYREN (BioGRID) [PMID 33961781]; DLG3 (IntAct/BioGRID) [PMID 32296183]; GCLC (BioGRID) [PMID 26344197]; GFUS (BioGRID) [PMID 26344197]; HARS1 (BioGRID) [PMID 26344197]; NAPRT (BioGRID) [PMID 26344197]; TPI1 (BioGRID) [PMID 26344197].